Organism: Mus musculus
Source: Enrichr library MGI Mammalian Phenotype 2017
Set type: genes associated with a phenotype

Genes (16):
- Cd2ap (CD2-associated protein)
- Gne (glucosamine (UDP-N-acetyl)-2-epimerase/N-acetylmannosamine kinase)
- Lyn (Lyn proto-oncogene, Src family tyrosine kinase)
- Nos3 (nitric oxide synthase 3, endothelial cell)
- Fas (Fas cell surface death receptor)
- Golm1 (golgi membrane protein 1)
- Esr1 (estrogen receptor 1 (alpha))
- Nphs2 (nephrosis 2, podocin)
- Crim1 (cysteine rich transmembrane BMP regulator 1)
- Lep (leptin)
- Bcl2 (B cell leukemia/lymphoma 2)
- REN
- Gdnf (glial cell line derived neurotrophic factor)
- Vegfa (vascular endothelial growth factor A)
- E2f2 (E2F transcription factor 2)
- Ptgs2 (prostaglandin-endoperoxide synthase 2)

Gene set: MP:0011294 renal glomerulus hypertrophy
